cell wall organization or biogenesis
Candida tropicalis MYA-3404, Gene Ontology annotations

A process that results in the biosynthesis of constituent macromolecules, assembly, arrangement of constituent parts, or disassembly of a cell wall.

Identifier: GO:0071554
Synonyms: cell wall organisation or biogenesis; cell wall organization or biogenesis at cellular level; cellular cell wall organisation or biogenesis; cellular cell wall organization or biogenesis
Parent terms: is a cellular process
Child terms with annotated genes: cell wall biogenesis (83); cell wall macromolecule metabolic process (42); cell wall organization (115); fungal-type cell wall organization or biogenesis (167)
Aspect: biological process
Evidence codes: IEA electronic annotation

Genes annotated directly (1):
- CHO1 (CDP-diacylglycerol-serine O-phosphatidyltransferase): acts upstream of or within, IEA

Further genes annotated to more specific terms (192):
HOS1 MNT3 DPM1 CTRG_03754 MID1 RLM1 RVS167 CTRG_00477 CAS5 SAP10 SMI1B PMR1 ADA2 CAG1 VAN1 HOG1 DCW1 SEC20 INP51 ECM25 SKN1 CTRG_04738 SAC1 ACE2 PHR2
XOG1 MDM10 CTRG_01231 SSR1 CRH11 PDE2 PGA26 ZCF21 CTRG_00478 CTRG_04036 CHT3 TAF14 MNN22 GPA2 CNB1 SSU81 CTRG_05676 RVS161 MNS1 SOK1 CTRG_05122 GAL10 DCK1 BMT3 CTRG_02226
RHD3 CTRG_00875 RCK2 PKC1 MNN9 CRZ1 CTRG_03450 RAC1 ENO1 CTRG_01741 PHR1 KIC1 HHF1 CTRG_01208 CTRG_01270 HST7 CTRG_04177 SKN2 MSB2 MDM34 CTRG_04349 MNN23 GAL102 KRE9 MNN4
CTRG_00085 GCN5 SSK1 OPY2 SNF7 PEP12 GOA1 HXK1 CTRG_04127 CTRG_00131 DSE1 FEN1 PMI1 MNN21 IRS4 CWH41 PGA1 SAM37 ZCF31 OCH1 ARP2 URA3 BGL2 CWH8 HYM1
MNN10 CDC42 CTRG_05220 HHT21 MOB2 KTR4 CST20 SUN41 CDA2 CMK1 CTRG_05775 DPM3 CTRG_03152 SSN8 APM4 MNN4-4 HAC1 MNN24 BMT4 KRE6 SAP9 RCA1 UTR2 CHK1 BIG1
VPS28 ENG1 TPK2 CRH12 FEN12 CTRG_03808 MYO5 MNN2 PBS2 ABG1 MKC1 CTRG_04850 CMP1 MNN11 CTRG_05630 MNN26 CTRG_04668 SMI1 SLA1 PGA13 CDC10 CWT1 CBK1 CAS4 LMO1
PIR32 PGA4 KEX2 KTR2 ROT2 DPM2 MNT2 DFG5 CTRG_00551 POP2 CTRG_01915 FGR41 IFU5 PMT4 UBI4 SLK19 CTRG_01910 CTRG_04661 PGA59 BEM2 CPH1 CTRG_00350 SIM1 TPK1 SFP1
SOG2 ANP1 SMP3 PFY1 CMK2 PIR1 CHS3 CEK1 PMT1 MNT1 GDA1 RHB1 SUR7 KRE5 PGA62 ACF2 CTRG_01210
